Compound: BIVATUZUMAB MERTANSINE
Species: Homo sapiens
Database: DGIdb

Targets (16):
- TUBB2B (tubulin beta 2B class IIb): inhibitor; ChEMBL
- TUBB1 (tubulin beta 1 class VI): inhibitor; ChEMBL
- TUBA3E (tubulin alpha 3e): inhibitor; ChEMBL
- TUBA1B (tubulin alpha 1b): inhibitor; ChEMBL
- TUBA1C (tubulin alpha 1c): inhibitor; ChEMBL
- CD44 (CD44 molecule (IN blood group)): binder; ChEMBL
- TUBB3 (tubulin beta 3 class III): inhibitor; ChEMBL
- TUBB4B (tubulin beta 4B class IVb): inhibitor; ChEMBL
- TUBA4A (tubulin alpha 4a): inhibitor; ChEMBL
- TUBB2A (tubulin beta 2A class IIa): inhibitor; ChEMBL
- TUBB4A (tubulin beta 4A class IVa): inhibitor; ChEMBL
- TUBA1A (tubulin alpha 1a): inhibitor; ChEMBL
- TUBB (tubulin beta class I): inhibitor; ChEMBL
- TUBB6 (tubulin beta 6 class V): inhibitor; ChEMBL
- TUBB8 (tubulin beta 8 class VIII): inhibitor; ChEMBL
- TUBA3C (tubulin alpha 3c): inhibitor; ChEMBL
